# Zur-1 iModulon

Organism: Pseudomonas aeruginosa PAO1
Source: iModulonDB, dataset precise364
Method: independent component analysis of an RNA expression compendium
Expression variance explained: 1.30%

Member genes:
- PA0781: hypothetical protein [Inorganic ion transport and metabolism]
- PA1514: ureidoglycolate hydrolase [Nucleotide transport and metabolism]
- alc (PA1515): allantoicase [Nucleotide transport and metabolism]
- PA1516: hypothetical protein [Function unknown]
- PA1517: hypothetical protein [Carbohydrate transport and metabolism]
- nrdG (PA1919): class III (anaerobic) ribonucleoside-triphosphate reductase activating protein NrdG [Post-translational modification, protein turnover,and chaperones]
- nrdD (PA1920): anaerobic ribonucleoside triphosphate reductase [Nucleotide transport and metabolism]
- PA1921: hypothetical protein [Secondary metabolites biosynthesis, transport, and catabolism]
- PA1922: TonB-dependent receptor [Inorganic ion transport and metabolism]
- PA1923: cobaltochelatase subunit CobN [Coenzyme transport and metabolism]
- PA1924: hypothetical protein [Intracellular trafficking, secretion, and vesicular transport]
- PA1925: hypothetical protein [Function unknown]
- PA1926: hypothetical protein [Post-translational modification, protein turnover,and chaperones]
- metE (PA1927): 5-methyltetrahydropteroyltriglutamate--homocysteine methyltransferase [Amino acid transport and metabolism]
- PA2434: hypothetical protein [Function unknown]
- PA2435: cation-transporting P-type ATPase [Inorganic ion transport and metabolism]
- PA2437: hypothetical protein [Post-translational modification, protein turnover,and chaperones]
- PA2438: hypothetical protein [Post-translational modification, protein turnover,and chaperones]
- PA2439: hypothetical protein [Post-translational modification, protein turnover,and chaperones]
- PA2910: manganese efflux pump MntP [Inorganic ion transport and metabolism]
- PA2911: TonB-dependent receptor [Inorganic ion transport and metabolism]
- PA2912: ABC transporter ATP-binding protein [Coenzyme transport and metabolism]
- PA2913: hypothetical protein [Inorganic ion transport and metabolism]
- PA2914: ABC transporter permease [Inorganic ion transport and metabolism]
- PA3597: amino acid permease [Amino acid transport and metabolism]
- PA3598: hypothetical protein [Function unknown]
- PA3600: 50S ribosomal protein L36 [Translation, ribosomal structure and biogenesis]
- PA3601: 50S ribosomal protein L31 type B [Translation, ribosomal structure and biogenesis]
- PA3602: hypothetical protein [Amino acid transport and metabolism]
- PA4062: hypothetical protein
- PA4063: hypothetical protein [Inorganic ion transport and metabolism]
- PA4064: ABC transporter ATP-binding protein [Defense mechanisms]
- PA4065: hypothetical protein [Defense mechanisms]
- PA4066: hypothetical protein [Function unknown]
- PA4169: hypothetical protein [Transcription]
- PA4170: hypothetical protein [Post-translational modification, protein turnover,and chaperones]
- PA4171: protease [Function unknown]
- PA4834: hypothetical protein [Amino acid transport and metabolism]
- PA4835: hypothetical protein [Function unknown]
- PA4836: hypothetical protein [Post-translational modification, protein turnover,and chaperones]
- PA4837: hypothetical protein [Cell wall/membrane/envelope biogenesis]
- PA4838: hypothetical protein [Function unknown]
- PA5498: adhesin [Inorganic ion transport and metabolism]
- zur (PA5499): transcriptional regulator [Inorganic ion transport and metabolism]
- znuC (PA5500): zinc transporter ZnuC [Inorganic ion transport and metabolism]
- znuB (PA5501): zinc ABC transporter permease [Inorganic ion transport and metabolism]
- PA5534: hypothetical protein [Function unknown]
- PA5535: hypothetical protein [Function unknown]
- PA5536: hypothetical protein [Signal transduction mechanisms]
- PA5537: hypothetical protein
- amiA (PA5538): N-acetylmuramoyl-L-alanine amidase [Cell wall/membrane/envelope biogenesis]
- PA5539: GTP cyclohydrolase [Function unknown]
- PA5540: hypothetical protein [Function unknown]
- pyrQ (PA5541): dihydroorotase [Nucleotide transport and metabolism]

Regulator: Zur or RutR
Function: Zinc uptake
Category: Metal Homeostasis
Overlap with the known regulon: precision 39%, recall 72%
